GO term: response to wounding
Species: Dictyostelium discoideum
Database: Gene Ontology annotations
Description: Any process that results in a change in state or activity of a cell or an organism (in terms of movement, secretion, enzyme production, gene expression, etc.) as a result of a stimulus indicating damage to the organism.
Identifier: GO:0009611
Synonyms: physiological response to wounding
Parent terms: is a response to stress
Child terms with annotated genes: wound healing (27)
Aspect: biological process
Evidence codes: IDA direct assay; IMP mutant phenotype

Genes annotated directly (4):
- vps4 (AAA ATPase domain-containing protein): involved in, IDA PMID:32340342
- nxnA (annexin VII): involved in, IMP PMID:29789591
- tsg101 (tumor susceptibility gene 101 protein): involved in, IDA PMID:32340342
- pefA (penta EF hand calcium binding protein): involved in, IDA PMID:32340342

Further genes annotated to more specific terms (25):
act1 act10 act11 act12 act13 act14 act15 act16 act17 act19 act2 act20 act21 act22 act24 act3 act4 act5 act6 act7 act8 act9 calA DDB_G0290971 fia
